Organism: Homo sapiens
Source: Enrichr library DisGeNET
Set type: genes associated with a disease
Resource: https://www.disgenet.org

Genes (23):
ATP13A2, SLC20A2, ATXN2, PRKN, PLA2G6, PDGFRB, SLC30A10, ATP1A3, SNCAIP, NPC1, NR4A2, SNCA, DNAJC13, PRKAR1B, CSF1R, RNASEH1, ATXN3, SYNJ1, COQ2, FBXO7, DNAJC6, PDGFB, PINK1

Gene set: Postural instability
